Organism: Caenorhabditis elegans
Source: WormEnrichr library GO Biological Process GeneRIF
Set type: genes linked to the term through PubMed papers that mention both

Genes (42):
- abce-1 (ABC transporter, class E)
- adr-1 (A-to-I RNA editing regulator adr-1)
- adr-2 (Double-stranded RNA-specific adenosine deaminase adr-2)
- ain-1 (ALG-1 INteracting protein)
- ain-2 (ALG-1)
- alg-1 (Protein argonaute-1)
- asd-2 (K Homology domain-containing protein;RNA-binding protein asd-2)
- car-1 (Protein LSM14 homolog car-1)
- cep-1 (Transcription factor cep-1)
- cgh-1 (ATP-dependent RNA helicase cgh-1)
- cpz-1 (Cathepsin Z-1)
- daf-16 (Forkhead box protein O)
- daf-2 (Insulin-like receptor subunit beta;Protein kinase domain-containing protein;receptor protein-tyrosine kinase)
- daf-4 (Cell surface receptor daf-4;Serine/threonine-protein kinase receptor;receptor protein serine/threonine kinase)
- dcr-1 (Death-promoting deoxyribonuclease)
- emb-4 (AAA_12 domain-containing protein;DNA2/NAM7 helicase-like C-terminal domain-containing protein;Intron-binding protein aquarius)
- feh-1 (Amyloid beta A4 precursor protein-binding family B member 2-like;Protein Fe65 homolog)
- fog-1 (RRM domain-containing protein)
- fog-3 (Anti-proliferative protein domain-containing protein)
- gld-1 (Female germline-specific tumor suppressor gld-1)
- gld-2 (Poly(A) RNA polymerase gld-2;polynucleotide adenylyltransferase)
- glh-1 (ATP-dependent RNA helicase glh-1)
- let-7 (ncRNA)
- lin-28 (Protein lin-28)
- mau-2 (Maternal uncoordinated protein 2)
- mec-8 (RRM domain-containing protein)
- mir-35 (ncRNA)
- nlg-1 (Carboxylesterase type B domain-containing protein;Neuroligin-1)
- pab-1 (Polyadenylate-binding protein)
- pal-1 (Homeobox protein pal-1)
- prg-1 (Piwi-like protein 1)
- puf-8 (PUM-HD domain-containing protein)
- rle-1 (Regulation of longevity by E3 ubiquitin-protein ligase)
- skn-1 (BZIP domain-containing protein;Protein skinhead-1)
- smg-8 (Nonsense-mediated mRNA decay factor SMG8)
- smg-9 (Nonsense-mediated mRNA decay factor SMG9)
- ssup-72 (RNA polymerase II subunit A C-terminal domain phosphatase ssup-72)
- sup-12 (RRM domain-containing protein)
- syd-9 (Zinc finger protein syd-9)
- tcer-1 (Transcription elongation regulator 1;WW domain-containing protein)
- wdr-46 (WD repeat-containing protein 46)
- xrn-2 (5'-3' exoribonuclease 2 homolog)

Gene set: regulation of mRNA processing (GO:0050684)
